DNA Damage/Telomere Stress Induced Senescence
Homo sapiens, miEAA, miRPathDB Reactome mature

microRNAs (51):
hsa-let-7a-5p, hsa-miR-100-5p, hsa-miR-1276, hsa-miR-1293, hsa-miR-1296-3p, hsa-miR-138-5p, hsa-miR-144-5p, hsa-miR-146a-3p, hsa-miR-15a-5p, hsa-miR-16-5p, hsa-miR-17-3p, hsa-miR-185-5p, hsa-miR-18a-3p, hsa-miR-196a-5p, hsa-miR-196b-5p, hsa-miR-200c-3p, hsa-miR-208a-3p, hsa-miR-208b-3p, hsa-miR-212-3p, hsa-miR-223-3p, hsa-miR-26a-5p, hsa-miR-296-3p, hsa-miR-34a-5p, hsa-miR-363-5p, hsa-miR-3935,
hsa-miR-3940-5p, hsa-miR-4260, hsa-miR-4483, hsa-miR-4507, hsa-miR-4766-5p, hsa-miR-5004-3p, hsa-miR-5191, hsa-miR-5572, hsa-miR-5693, hsa-miR-572, hsa-miR-622, hsa-miR-629-5p, hsa-miR-652-3p, hsa-miR-6745, hsa-miR-6748-5p, hsa-miR-6756-5p, hsa-miR-6766-5p, hsa-miR-6802-5p, hsa-miR-6815-5p, hsa-miR-6822-3p, hsa-miR-6839-3p, hsa-miR-6865-5p, hsa-miR-760, hsa-miR-8057, hsa-miR-8078,
hsa-miR-98-5p
